microRNA set: RALGPS2
Species: Homo sapiens
Database: miEAA, NPInter mature

microRNAs (34):
- hsa-miR-516a-3p
- hsa-miR-377-3p
- hsa-miR-600
- hsa-miR-513a-3p
- hsa-miR-30d-3p
- hsa-miR-3143
- hsa-miR-362-3p
- hsa-miR-486-3p
- hsa-miR-296-3p
- hsa-miR-520g-3p
- hsa-miR-30a-3p
- hsa-miR-30e-3p
- hsa-miR-515-3p
- hsa-miR-30b-3p
- hsa-miR-4268
- hsa-miR-520f-3p
- hsa-miR-524-3p
- hsa-miR-516b-3p
- hsa-miR-495-3p
- hsa-miR-520d-3p
- hsa-miR-520h
- hsa-miR-519e-3p
- hsa-miR-1912-3p
- hsa-miR-205-3p
- hsa-miR-3065-3p
- hsa-miR-629-3p
- hsa-miR-155-3p
- hsa-miR-30c-1-3p
- hsa-miR-101-3p
- hsa-miR-603
- hsa-miR-1205
- hsa-miR-144-3p
- hsa-miR-944
- hsa-miR-561-3p
